Organism: Homo sapiens
Source: Harmonizome dataset TargetScan Predicted Nonconserved microRNA Targets
Set type: microRNA
Association: target gene-microRNA associations predicted using nonconserved miRNA seed sequences
Measurement: association by computational motif search

Genes (495):
SEC11A, MUC7, PCDHB13, KCTD15, SPG7, NBPF15, EDEM1, PXYLP1, RERGL, ONECUT1, SCN3A, G6PC1, NLGN4Y, PLEK2, ARL14, TMEM217, RDH12, FAM168B, FYCO1, RBP1, GPLD1, NIPA2, NMRK1, ACTL10, DENND2C,
TMC5, ZFYVE16, ATP6V0A4, TMEM25, EIF3A, GGN, DGKI, PFKFB4, MTRF1L, TRIM52, ABCA13, SUSD1, UROC1, CYP24A1, PAX8, HRH1, BDH1, PON1, MPPED2, PDGFD, NBPF14, TMEM43, RCCD1, DCC, UBASH3B,
DCAF11, CAPN2, KIF23, NFASC, SYS1, SUN3, VAT1L, KCTD13, JPH2, TCAIM, FAM13C, SLCO2A1, UBQLNL, WDR43, ELF5, DPF2, IFI27, GDAP1L1, LYPD6, KRABD2, FBXL2, MAPK10, TIMP3, ZMYND10, PDE4DIP,
CEACAM19, NBPF3, RNFT2, TNFSF13, TUB, CRELD1, CAND2, ARHGAP27, SLC25A16, UQCC3, CDRT15L2, TAGAP, HCN2, BTBD2, SIM2, PPCDC, GLO1, NADK, KRT80, CYTH3, CHST13, SIGLEC11, TXN2, RMND5B, GNAL,
TTC7B, AMER2, UNC13B, XKR6, IRAK1, ZC3HAV1, ENO2, ACTL6B, PDZD4, IL6R, CCR9, GPR20, SIRT5, NAGS, ASB16, HDAC9, FOXI1, PARD6A, PPP1R3C, IMPA1, HSD17B13, NLRP1, DNAJC5G, RRP36, SLC6A2,
BMS1, E2F4, DNASE1L1, ANKRD6, ERBB2, RPUSD1, GARIN1B, SLC11A1, WDR55, CXorf38, LRIG1, PSD, C16orf89, RDH16, MGAT3, ZMYM3, MSTN, CD8A, YBEY, TNFSF12-TNFSF13, MFAP4, IFT46, SYCE3, DIPK2B, CEP85,
RPTN, GLYCTK, PLCB4, LHPP, CDADC1, FAM50A, RP1L1, ATP6V0A1, XPNPEP2, GNA14, CPOX, PID1, MMEL1, QRICH1, PHF20L1, RET, C10orf67, ENPP6, MTSS2, AP5B1, NHERF1, HEY2, SH2D7, PTCD1, PLEKHA8,
RETREG1, CIMIP1, POLR1D, NLRX1, EDARADD, CCDC137, BTBD6, CLDN2, CLEC7A, IGSF5, SLAMF8, ATP5MF-PTCD1, OR11A1, SUPT4H1, TMEM132B, TCAF1, CDCA8, SOX10, ADRB2, IMPA2, NTRK2, NXPE1, PODXL, RLIG1, HSPD1,
ITPR3, PLEKHA5, LRRC3, PDE7A, KCNJ16, CADPS, CD69, TRPA1, PTCD2, R3HDM4, ZBTB6, HSBP1, SAMD10, ZBED11, ADGRG1, STAU1, LPIN3, PALS1, CLSTN1, LRRC69, CCL25, ANKMY2, ZBTB7C, CDC42EP1, TMEM252,
TRPM3, BLOC1S6, MTCL2, CDIP1, GPR65, GRIP1, APOD, NRIP3, C9orf57, SORCS3, H2AX, SLC17A4, TTC23, TJAP1, MAP3K10, CD8B, MYO1C, ARPIN, KXD1, CCDC13, SAMM50, ITGA11, SLC7A2, ITPK1, JAZF1,
COCH, SMOC1, TECPR2, XRRA1, SPATA6, GDPD5, POMT1, COPS7A, HLA-DMB, SEM1, PLAT, LRTOMT, ALS2, GPR155, BTBD9, FNDC8, TNIP1, CDC25A, KCNS2, CMTM4, PTGER3, SYF2, KRTAP24-1, MCCD1, DVL3,
STK17B, FSD2, PFKL, GABRE, TNFAIP8L2-SCNM1, CALB2, DRAM1, COX4I1, SLC5A8, ALDH3B1, ANTXR1, SCNM1, MMP24, MYO1B, ITGA3, TUBG2, GINS3, LARP4B, RHOU, HAND1, VGLL3, HRNR, PRR5-ARHGAP8, ITGB5, GPRASP3,
KCNG4, ARHGAP8, OR2H1, PPIAL4G, POP1, MSMB, MIB1, HCN3, POGLUT1, TGOLN2, PPIAL4C, ARHGEF40, CST9, HAO2, TMOD1, RMI2, ZNF709, KRABD5, TRAPPC9, CCDC172, PABIR3, APBB3, LINC03040, ZNF80, WBP2,
PPIAL4E, RNF113B, SERINC3, MXRA7, TPCN1, CYP4X1, DENND1B, RBM18, STAC2, C15orf62, AUTS2, L3MBTL2, PPIAL4A, PPP1R12B, NOS1, VPS37C, ARSD, FRMPD4, INTS6, NEK2, ENC1, LYPLA1, FBLN5, PPIAL4F, PCED1B,
PPIAL4D, FANCD2OS, ZNF695, PLP2, ZNF493, PLEKHG7, DNAJB5, TMEM14EP, MBNL2, TRDMT1, VPS53, XPO7, FRAT1, SNAPC3, ZNF26, ALOXE3, C17orf100, S1PR5, EPHA4, OSGEPL1, ANGEL1, ZNF253, CELF5, RTEL1, KIF1A,
SERPINB2, EIF4E, PHF21A, MICB, SETD3, CDKAL1, MAP3K9, HROB, NFRKB, ALG1, VEPH1, SPARC, IL23R, NYAP1, ASB7, GCLC, SMARCC2, CXCL12, LARP1, LONRF2, CENPL, SREK1IP1, RASD2, RPL7L1, GCK,
PYROXD2, C15orf40, KANSL1, PADI3, EZR, SLC2A1, PLA2G2F, TMEM106B, RAB3IP, RBMX2, CD6, MOGAT3, ODAM, MRPL42, LBP, CDH5, TAS2R1, ERCC4, FAM120C, IL1RAP, ZKSCAN7, HMGXB4, PLA2G4D, MYO3B, IL12RB1,
GTPBP1, KLHL24, PRRG1, VANGL1, ADGRE2, TRIM65, ATP5MK, ERAS, IL4R, TSPAN10, BSDC1, ZNF19, CD96, NUDT13, BLOC1S2, IFT81, AHCYL1, JMJD8, MED26, DHDDS, ZIC2, SPINK7, BAIAP2, TRIM6, IQGAP3,
TMEM185B, TRIM41, NUDT10, MAN2A2, BHMT2, CPLX3, SERTAD3, CACNB2, RAD52, ARL17A, ZNF530, TMEM179B, PIKFYVE, LCORL, P2RX5, DDR2, GHR, SEZ6L, POLR2F, GSTM5, ZBTB3, LNPK, CDC23, TFAP2A, IL33,
JPH4, UTP25, HSPB7, SMCP, ADAMTSL5, EMILIN2, SOS1, MYO7A, WDTC1, FHIP2A, FCRL4, MYO1F, CYP2B6, ALKBH8, TDRKH, KIAA1549L, ACTL8, CWF19L1, FGF5, SLC41A3

Gene set: hsa-miR-3622b-5p
Link: http://www.targetscan.org/cgi-bin/targetscan/vert_70/targetscan.cgi?mirg=hsa-miR-3622b-5p
